# ovary (part 2 of 2)

Organism: Danio rerio
Source: Alliance of Genome Resources curated wild-type expression
Aspect: zebrafish anatomy

Female reproductive organ.  The ovary is a bilobed cavitated organ located ventral to the swim bladder.

Genes expressed here, continued:
- m17: (Adult, RT-PCR) PMID:17307004
- mafbb: (Adult, RT-PCR) PMID:17884332
- map1lc3b: (Adult, RT-PCR) PMID:22580284
- mbnl1: (Adult, RT-PCR) PMID:18606240
- mbnl2: (Adult, RT-PCR) PMID:18606240
- mbnl3: (Adult, RT-PCR) PMID:18606240
- mboat4: (Adult, RT-PCR) PMID:26226634
- mc1r (melanocortin 1 receptor): (Adult, RT-PCR) PMID:36290123
- mc2r: (Adult, RT-PCR) PMID:20138960; (Adult, RT-PCR) PMID:36290123
- mc3r: (Adult, RT-PCR) PMID:36290123
- mc4r: (Adult, RT-PCR) PMID:36290123
- mc5ra: (Adult, RT-PCR) PMID:36290123
- mc5rb: (Adult, RT-PCR) PMID:36290123
- mcl1a: (Adult, RT-PCR) PMID:16888646
- mcl1b: (Adult, RT-PCR) PMID:16888646
- mcoln1a: (Adult, RT-PCR) PMID:23585356
- mcoln1b: (Adult, RT-PCR) PMID:23585356
- melk: (Adult, RT-PCR) PMID:16024803
- mettl3: (Adult, RT-PCR) PMID:29196300; (Adult, RNA in situ) PMID:29196300
- mgst1.1: (Adult, RT-PCR) PMID:25461745
- mgst1.2: (Adult, RT-PCR) PMID:25461745
- mgst2: (Adult, RT-PCR) PMID:25461745
- mgst3a (microsomal glutathione S-transferase 3a): (Adult, RT-PCR) PMID:25461745
- mgst3b: (Adult, RT-PCR) PMID:25461745
- mid2: (Adult, RT-PCR) PMID:21789205
- mif: (Adult, RT-PCR) PMID:18068224
- mir101a: (Adult, RNA-seq) PMID:35020925
- mir101b: (Adult, RNA-seq) PMID:35020925
- mir10585: (Adult, RNA-seq) PMID:35020925
- mir107b: (Adult, RNA-seq) PMID:35020925
- mir10965-1: (Adult, RNA-seq) PMID:35020925
- mir10965-2: (Adult, RNA-seq) PMID:35020925
- mir10a: (Adult, RNA-seq) PMID:35020925
- mir10c: (Adult, RNA-seq) PMID:35020925
- mir10d: (Adult, RNA-seq) PMID:35020925
- mir122 (microRNA 122): (Adult, RNA-seq) PMID:35020925
- mir125c: (Adult, RNA-seq) PMID:35020925
- mir130b: (Adult, RNA-seq) PMID:35020925
- mir133c (microRNA 133c): (Adult, RNA-seq) PMID:35020925
- mir135b: (Adult, RNA-seq) PMID:35020925
- mir1388: (Adult, RNA-seq) PMID:35020925
- mir140: (Adult, RNA-seq) PMID:35020925
- mir141: (Adult, RNA-seq) PMID:35020925
- mir144: (Adult, RNA-seq) PMID:35020925
- mir145: (Adult, RNA-seq) PMID:35020925
- mir146a (microRNA 146a): (Adult, RNA-seq) PMID:35020925
- mir150: (Adult, RNA-seq) PMID:35020925
- mir153b (microRNA 153b): (Adult, RNA-seq) PMID:35020925
- mir153c: (Adult, RNA-seq) PMID:35020925
- mir155: (Adult, RNA-seq) PMID:35020925
- mir15c: (Adult, RNA-seq) PMID:35020925
- mir16a (microRNA 16a): (Adult, RNA-seq) PMID:35020925
- mir16b: (Adult, RNA-seq) PMID:35020925
- mir16c: (Adult, RNA-seq) PMID:35020925
- mir181c: (Adult, RNA-seq) PMID:35020925
- mir187: (Adult, RNA-seq) PMID:35020925
- mir18a: (Adult, RNA-seq) PMID:35020925
- mir18b: (Adult, RNA-seq) PMID:35020925
- mir18c: (Adult, RNA-seq) PMID:35020925
- mir190b: (Adult, RNA-seq) PMID:35020925
- mir192: (Adult, RNA-seq) PMID:35020925
- mir193b: (Adult, RNA-seq) PMID:35020925
- mir194a: (Adult, RNA-seq) PMID:35020925
- mir194b: (Adult, RNA-seq) PMID:35020925
- mir196b (microRNA 196b): (Adult, RNA-seq) PMID:35020925
- mir196d: (Adult, RNA-seq) PMID:35020925
- mir19c: (Adult, RNA-seq) PMID:35020925
- mir19d: (Adult, RNA-seq) PMID:35020925
- mir200a: (Adult, RT-PCR) PMID:32697314; (Adult, RNA-seq) PMID:35020925
- mir200b: (Adult, RT-PCR) PMID:32697314; (Adult, RNA-seq) PMID:35020925
- mir200c: (Adult, RNA-seq) PMID:35020925
- mir202: (Adult, RNA-seq) PMID:35020925
- mir203a: (Adult, RNA-seq) PMID:35020925
- mir203b: (Adult, RNA-seq) PMID:35020925
- mir20b: (Adult, RNA-seq) PMID:35020925
- mir210: (Adult, RNA-seq) PMID:35020925
- mir214a: (Adult, RNA-seq) PMID:35020925
- mir217-1: (Adult, RNA-seq) PMID:35020925
- mir2184: (Adult, RNA-seq) PMID:35020925
- mir2187: (Adult, RNA-seq) PMID:35020925
- mir2187b: (Adult, RNA-seq) PMID:35020925
- mir2188 (microRNA 2188): (Adult, RNA-seq) PMID:35020925
- mir2189: (Adult, RNA-seq) PMID:35020925
- mir218b: (Adult, RNA-seq) PMID:35020925
- mir222b (microRNA 222b): (Adult, RNA-seq) PMID:35020925
- mir222c: (Adult, RNA-seq) PMID:35020925
- mir223 (microRNA 223): (Adult, RNA-seq) PMID:35020925
- mir22b: (Adult, RNA-seq) PMID:35020925
- mir25: (Adult, RNA-seq) PMID:35020925
- mir27a: (Adult, RNA-seq) PMID:35020925
- mir27b: (Adult, RNA-seq) PMID:35020925
- mir27c: (Adult, RNA-seq) PMID:35020925
- mir27d: (Adult, RNA-seq) PMID:35020925
- mir301b: (Adult, RNA-seq) PMID:35020925
- mir301c: (Adult, RNA-seq) PMID:35020925
- mir30d: (Adult, RNA-seq) PMID:35020925
- mir34a: (Adult, RNA-seq) PMID:35020925
- mir34b: (Adult, RNA-seq) PMID:35020925
- mir34c: (Adult, RNA-seq) PMID:35020925
- mir363: (Adult, RNA-seq) PMID:35020925
- mir429b (microRNA 429b): (Adult, RNA-seq) PMID:35020925
- mir454a: (Adult, RNA-seq) PMID:35020925
- mir454b: (Adult, RNA-seq) PMID:35020925
- mir456: (Adult, RNA-seq) PMID:35020925
- mir457a: (Adult, RNA-seq) PMID:35020925
- mir457b: (Adult, RNA-seq) PMID:35020925
- mir458: (Adult, RNA-seq) PMID:35020925
- mir459: (Adult, RNA-seq) PMID:35020925
- mir460: (Adult, RNA-seq) PMID:35020925
- mir489: (Adult, RNA-seq) PMID:35020925
- mir7132: (Adult, RNA-seq) PMID:35020925
- mir7133: (Adult, RNA-seq) PMID:35020925
- mir7145: (Adult, RNA-seq) PMID:35020925
- mir7146: (Adult, RNA-seq) PMID:35020925
- mir7147: (Adult, RNA-seq) PMID:35020925
- mir7148: (Adult, RNA-seq) PMID:35020925
- mir725: (Adult, RNA-seq) PMID:35020925
- mir726: (Adult, RNA-seq) PMID:35020925
- mir729: (Adult, RNA-seq) PMID:35020925
- mir730: (Adult, RNA-seq) PMID:35020925
- mir734: (Adult, RNA-seq) PMID:35020925
- mir737 (microRNA 737): (Adult, RNA-seq) PMID:35020925
- mir92b: (Adult, RNA-seq) PMID:35020925
- mir93: (Adult, RNA-seq) PMID:35020925
- mirlet7f: (Adult, RNA-seq) PMID:35020925
- mirlet7j: (Adult, RNA-seq) PMID:35020925
- mkrn1 (makorin, ring finger protein, 1): (Adult, RT-PCR) PMID:21172006
- mkrn2: (Adult, RT-PCR) PMID:21172006
- mkrn4 (makorin, ring finger protein, 4): (Adult, RT-PCR) PMID:21172006
- mkxa: (Adult, RT-PCR) PMID:20014404
- mlnl: (Adult, RT-PCR) PMID:23500008
- mlnr: (Adult, RT-PCR) PMID:23500008
- mos: (Adult, northern) PMID:20103830
- mov10a (Mov10 RNA helicase a): (Adult, RT-PCR) PMID:35886872
- mov10b.1: (Adult, RT-PCR) PMID:35886872
- mov10l1: (Adult, RT-PCR) PMID:35886872
- mrap: (Adult, RT-PCR) PMID:36290123
- mrap2a: (Adult, RT-PCR) PMID:20138960; (Adult, RT-PCR) PMID:36290123
- mrap2b: (Adult, RT-PCR) PMID:20138960; (Adult, RT-PCR) PMID:36290123
- mstna: (Adult, RT-PCR) PMID:17289047
- mstnb: (Adult, RT-PCR) PMID:15886039; (Adult, RT-PCR) PMID:17289047
- mt2: (Adult, RT-PCR) PMID:26571427
- mtbl: (Adult, RT-PCR) PMID:26571427
- mthfr: (Juvenile:Days 30-44, RT-PCR) PMID:38324257
- mtpap: (Adult, RNA in situ) PMID:20859253; (Adult, RT-PCR) PMID:20859253
- myt1a: (Adult, RT-PCR) PMID:27358179
- myt1b: (Adult, RT-PCR) PMID:27358179
- nanog: (Adult, RT-PCR) PMID:27125179; (Adult, RT-PCR) PMID:35222539; 1 more
- nanos2: (Adult, RNA in situ) PMID:23228893; (Adult, RT-PCR) PMID:25257909; 2 more
- nanos3: (Adult, RNA in situ) PMID:20979248; (Adult, RT-PCR) PMID:25257909; 2 more
- ncoa2: (Adult, RT-PCR) PMID:18248177
- ncor1: (Adult, RT-PCR) PMID:27756201
- ncor2: (Adult, RT-PCR) PMID:27756201
- ndr1: (Adult, RT-PCR); (Adult, RT-PCR) PMID:17994032
- negaly6: (Adult, RT-PCR) PMID:25586305
- nemp1: (Adult, RNA in situ) PMID:32923640; (Adult, RT-PCR) PMID:32923640
- nemp2: (Adult, RNA in situ) PMID:32923640; (Adult, RT-PCR) PMID:32923640
- neu1: (Adult, RT-PCR) PMID:30405127
- neu3.1: (Adult, RT-PCR) PMID:30405127
- neu3.2: (Adult, RT-PCR) PMID:30405127
- neu3.5: (Adult, RT-PCR) PMID:30405127
- nfr: (Adult, RT-PCR) PMID:19688271
- nipsnap1: (Adult, western) PMID:30982665
- nipsnap2 (nipsnap homolog 2): (Adult, western) PMID:30982665
- nkx1-2a: (Adult, RT-PCR) PMID:38798028
- nlgn1: (Adult, RT-PCR) PMID:20034102
- nlgn2a: (Adult, RT-PCR) PMID:20034102
- nlgn2b: (Adult, RT-PCR) PMID:20034102
- nlgn3a: (Adult, RT-PCR) PMID:20034102
- nlgn3b: (Adult, RT-PCR) PMID:20034102
- nlgn4xa: (Adult, RT-PCR) PMID:20034102
- nlgn4xb: (Adult, RT-PCR) PMID:20034102
- nme2a: (Adult, RT-PCR) PMID:19852809
- nme2b.1: (Adult, RT-PCR) PMID:19852809
- nme2b.2: (Adult, RT-PCR) PMID:19852809
- nme3: (Adult, RT-PCR) PMID:19852809
- nme4: (Adult, RT-PCR) PMID:19852809
- nme5: (Adult, RT-PCR) PMID:19852809
- nme6: (Adult, RT-PCR) PMID:19852809
- nme7 (NME/NM23 family member 7): (Adult, RT-PCR) PMID:19852809
- nms: (Adult, RT-PCR) PMID:26415865
- nobox: (Adult, RT-PCR) PMID:35157068
- nos1: (Adult, RT-PCR) PMID:29627575
- nos2a: (Adult, RT-PCR) PMID:19501636; (Adult, RT-PCR) PMID:29627575
- nos2b: (Adult, RT-PCR) PMID:19501636; (Adult, RT-PCR) PMID:29627575
- npm2b: (Juvenile:Days 45-89, RT-PCR) PMID:25009208
- nptna: (Adult, RT-PCR) PMID:28265462
- npvf: (Adult, RT-PCR) PMID:28400274
- nr0b1: (Juvenile:Days 30-44, RNA in situ) PMID:27267667; (Juvenile:Days 30-44, RT-PCR) PMID:28203731; 1 more
- nr1h3: (Adult, RT-PCR) PMID:18297735
- nr1i2: (Adult, RT-PCR) PMID:24121122
- nr3c1: (Adult, RT-PCR) PMID:21887296
- nr3c2: (Adult, RT-PCR) PMID:21887296
- nr5a1a: (Adult, RNA in situ) PMID:33724412; (Adult, western) PMID:19477906
- nr5a1b: (Adult, RT-PCR) PMID:15725073; (Adult, RT-PCR) PMID:18950725; 1 more
- nr5a2: (Adult, western) PMID:18950725; (Adult, RT-PCR) PMID:18950725
- nr5a5: (Adult, RT-PCR) PMID:15725073
- nras: (Adult, RT-PCR) PMID:18682746
- nsd2: (Adult, RT-PCR) PMID:20946879
- ntrk2b: (Adult, RT-PCR) PMID:39475794
- nucb2a: (Adult, RT-PCR) PMID:25260251
- nucb2b: (Adult, RT-PCR) PMID:25260251
- numbl (NUMB like endocytic adaptor protein): (Adult, RT-PCR) PMID:16701985
- nup133: (Adult, RT-PCR) PMID:30427554
- nup214 (nucleoporin 214): (Adult, RT-PCR) PMID:31186352
- nup54: (Adult, RT-PCR) PMID:21047546
- nup85: (Adult, RT-PCR) PMID:28265462
- oclna: (Adult, RT-PCR) PMID:20553723
- oclnb: (Adult, RT-PCR) PMID:20553723
- odc1 (ornithine decarboxylase 1): (Adult, RT-PCR) PMID:19842183
- org: (Adult, RNA in situ) PMID:18817964; (Adult, RT-PCR) PMID:18817964
- otud6b: (Adult, RT-PCR) PMID:34183367
- oxr1a: (Adult, RT-PCR) PMID:34111665; (Adult, RT-PCR) PMID:32987694
- oxr1b: (Adult, RT-PCR) PMID:34111665
- oxt: (Adult, RT-PCR) PMID:21104292
- oxtra: (Adult, RT-PCR) PMID:21104292
- oxtrb: (Adult, RT-PCR) PMID:21104292
- p4htmb: (Adult, RT-PCR) PMID:20952382
- pafah1b1a (platelet-activating factor acetylhydrolase 1b, regulatory subunit 1a): (Adult, RNA-seq) PMID:34083748; (Adult, RT-PCR) PMID:19657569
- pafah1b1b: (Adult, RT-PCR) PMID:19657569; (Adult, RNA-seq) PMID:34083748
- pappa2: (Adult, RT-PCR) PMID:25236600
- paqr7b: (Adult, RT-PCR) PMID:16197550; (Juvenile:Days 45-89, western) PMID:18957293
- paqr8: (Adult, RT-PCR) PMID:16197550; (Juvenile:Days 45-89, western) PMID:18957293
- parn: (Adult, RT-PCR) PMID:37340076
- pax2a: (Adult, immunohistochemistry) PMID:32981680
- pbx1a: (Adult, RT-PCR) PMID:20108353
- pcgf5a: (Adult, RT-PCR) PMID:29985950
- pcgf5b: (Adult, RT-PCR) PMID:29985950
- pcgf6: (Adult, RT-PCR) PMID:29985950
- pcmt1: (Adult, RT-PCR) PMID:33552132
- pcmtl: (Adult, RT-PCR) PMID:33552132
- pcna: (Adult, RT-PCR) PMID:17701034
- pde1a: (Adult, RT-PCR) PMID:24700876
- pde5aa: (Adult, RT-PCR) PMID:31654676
- pde5ab: (Adult, western) PMID:31654676; (Adult, RT-PCR) PMID:31654676
- pde9aa: (Adult, RT-PCR) PMID:32826058
- pde9ab: (Adult, RT-PCR) PMID:32826058
- pde9ac: (Adult, RT-PCR) PMID:32826058
- per1b: (Adult, RT-PCR) PMID:27179881
- per2: (Adult, RT-PCR) PMID:27179881
- pgrmc1: (Adult, western) PMID:25720537; (Adult, RT-PCR) PMID:30319543
- pgrmc2: (Adult, RT-PCR) PMID:31301284
- phf6: (Adult, RT-PCR) PMID:33251223
- pigr: (Adult, immunohistochemistry) PMID:33858963
- pikfyve: (Adult, RT-PCR) PMID:18558518
- pinx1: (Adult, RT-PCR) PMID:18583067; (Adult, northern) PMID:18583067
- piwil1: (Adult, western) PMID:17418787; (Adult, western) PMID:18833190; 5 more
- piwil2: (Juvenile:Days 30-44, immunohistochemistry) PMID:31533925; (Adult, western) PMID:18833190
- pknox1.1: (Adult, RT-PCR) PMID:14711874
- pla2g4aa: (Adult, RT-PCR) PMID:19551897
- pla2g6: (Adult, RT-PCR) PMID:29494608
- plaa: (Adult, RT-PCR) PMID:19551897
- plcg1: (Adult, RT-PCR) PMID:19551897
- pmaip1: (Adult, RT-PCR) PMID:16888646
- polm: (Adult, RT-PCR) PMID:17701034
- polr2d: (Adult, RT-PCR) PMID:17492136
- pomca: (Adult, RT-PCR) PMID:36290123
- pomcb: (Adult, RT-PCR) PMID:36290123
- pomt1: (Adult, RT-PCR) PMID:20466645
- pomt2: (Adult, RT-PCR) PMID:20466645
- pot1: (Adult, RT-PCR) PMID:28437249
- pou3f3a: (Adult, RNA in situ) PMID:9507055
- pou5f3: (Adult, RT-PCR) PMID:35222539; (Adult, RT-PCR) PMID:25257909; 1 more
- pparab: (Adult, RT-PCR) PMID:22205629
- pparda: (Adult, RT-PCR) PMID:22205629
- ppardb: (Adult, RT-PCR) PMID:22205629
- pparg: (Adult, RT-PCR) PMID:22205629
- prkg1a: (Adult, RT-PCR) PMID:30269816
- prkg1b: (Adult, RT-PCR) PMID:30269816
- prkg2: (Adult, RT-PCR) PMID:30269816
- prkg3: (Adult, RT-PCR) PMID:30269816
- prl2: (Adult, RT-PCR) PMID:19854191
- prmt1 (protein arginine methyltransferase 1): (Adult, RT-PCR) PMID:21214862
- prmt5: (Adult, western) PMID:31533925; (Adult, immunohistochemistry) PMID:31533925; 1 more
- prom1a: (Adult, RT-PCR) PMID:20503380
- prox1a: (Adult, RT-PCR) PMID:18331627
- prox2: (Adult, RT-PCR) PMID:19035352
- prrc1: (Adult, western) PMID:20018846
- prss59.1: (Adult, RT-PCR) PMID:38281702
- ptgdsb.1: (Adult, RT-PCR) PMID:24920039; (Juvenile:Days 30-44, RT-PCR) PMID:24920039; 1 more
- ptger1a: (Adult, RT-PCR) PMID:24920039; (Adult, RT-PCR) PMID:31348957; 1 more
- ptger1b: (Adult, RT-PCR) PMID:31348957; (Adult, RT-PCR) PMID:23892039; 1 more
- ptger1c: (Adult, RT-PCR) PMID:22617193; (Adult, RT-PCR) PMID:23892039
- ptger2a: (Adult, RT-PCR) PMID:23770421; (Adult, RT-PCR) PMID:24920039; 1 more
- ptger2b: (Adult, RT-PCR) PMID:23770421
- ptger3 (prostaglandin E receptor 3 (subtype EP3)): (Adult, RT-PCR) PMID:23892039; (Adult, RT-PCR) PMID:24920039
- ptger4a: (Adult, RT-PCR) PMID:24920039; (Adult, RT-PCR) PMID:23770421; 1 more
- ptger4b: (Adult, RT-PCR) PMID:31348957; (Adult, RT-PCR) PMID:23770421
- ptges2 (prostaglandin E synthase 2): (Adult, RT-PCR) PMID:19551897; (Adult, RT-PCR) PMID:24920039; 2 more
- ptgfr (prostaglandin F receptor (FP)): (Adult, RT-PCR) PMID:22617193; (Adult, RT-PCR) PMID:31348957
- ptgir: (Adult, RT-PCR) PMID:23770421
- ptgs1 (prostaglandin-endoperoxide synthase 1): (Adult, RT-PCR) PMID:19551897; (Adult, RT-PCR) PMID:12011329; 3 more
- ptgs2a: (Juvenile:Days 30-44, RT-PCR) PMID:24920039; (Adult, RT-PCR) PMID:24920039; 3 more
- ptgs2b: (Juvenile:Days 30-44, RT-PCR) PMID:24920039; (Adult, RT-PCR) PMID:17112475; 1 more
- pth1r: (Adult, RT-PCR) PMID:25872007
- pth2ra (parathyroid hormone 2 receptor a): (Adult, RT-PCR) PMID:25872007
- pth3r: (Adult, RT-PCR) PMID:25872007
- ptmaa: (Adult, RT-PCR) PMID:26450176
- ptmab: (Adult, RT-PCR) PMID:26450176
- ptpn12: (Adult, RT-PCR) PMID:26250342
- ptpn13 (protein tyrosine phosphatase non-receptor type 13): (Adult, RT-PCR) PMID:21047546
- pum1: (Adult, western) PMID:24062337
- pum2: (Adult, western) PMID:21660475; (Adult, RT-PCR) PMID:21660475
- rack1: (Adult, RT-PCR) PMID:34252160
- rag1: (Adult, RNA in situ) PMID:16996591; (Adult, RT-PCR) PMID:16996591
- rag2: (Adult, RT-PCR) PMID:16996591; (Adult, RNA in situ) PMID:16996591
- raraa: (Adult, RT-PCR) PMID:18158153
- rarga: (Adult, RT-PCR) PMID:18158153
- rbbp4: (Adult, RT-PCR) PMID:29985950
- rbp1.1: (Adult, RT-PCR) PMID:23632098; (Adult, RT-PCR) PMID:15509725
- rbp4: (Adult, RT-PCR) PMID:22205629
- rbp5: (Adult, RT-PCR) PMID:22205629; (Adult, RT-PCR) PMID:15509725
- rbp7a: (Adult, RT-PCR) PMID:20398800
- rbp7b: (Adult, RT-PCR) PMID:20398800
- rbpms2b: (Adult, RT-PCR) PMID:17374843; (Adult, northern) PMID:17293094
- rdh10b: (Adult, RT-PCR) PMID:22205629
- reep5: (Adult, RT-PCR) PMID:24920039
- retsatl: (Adult, RNA in situ) PMID:18335061
- rhoab: (Adult, northern) PMID:16019189
- ripk1l (receptor (TNFRSF)-interacting serine-threonine kinase 1, like): (Adult, RT-PCR) PMID:35981661
- rln1: (Adult, RT-PCR) PMID:22671140
- rln3a (relaxin 3a): (Adult, RT-PCR) PMID:18852059; (Adult, RT-PCR) PMID:19780785; 1 more
- rln3b: (Adult, RT-PCR) PMID:20015397
- rnaset2: (Adult, RT-PCR) PMID:19619322
- rnaset2l: (Adult, RT-PCR) PMID:19619322
- rnf2: (Adult, RT-PCR) PMID:29985950
- rnu6-z2: (Adult, RT-PCR)
- rnu6-z3: (Adult, RT-PCR)
- ror1: (Adult, RT-PCR) PMID:30242697
- rp2 (RP2 activator of ARL3 GTPase): (Adult, RT-PCR) PMID:21282572; (Adult, RT-PCR) PMID:19852809
- rpgra: (Adult, RT-PCR) PMID:19955120
- rpgrb (retinitis pigmentosa GTPase regulator b): (Adult, RT-PCR) PMID:19955120; (Adult, RT-PCR) PMID:26431479
- rpl13a: (Adult, RT-PCR) PMID:17492136
- rplp0: (Adult, RT-PCR) PMID:26173401
- rrm2: (Adult, RT-PCR) PMID:21887375
- rrm2b: (Adult, RT-PCR) PMID:21194559
- rspo1 (R-spondin 1): (Juvenile:Days 30-44, RT-PCR) PMID:24920039; (Juvenile:Days 45-89, RNA in situ) PMID:20349143; 2 more
- rxfp1: (Adult, RT-PCR) PMID:21158758
- rxfp2a: (Adult, RT-PCR) PMID:26173401
- rxfp2b: (Adult, RT-PCR) PMID:26173401
- rxfp3.2a: (Adult, RT-PCR) PMID:18852059
- rxrba: (Adult, RT-PCR) PMID:18158153
- rxrbb: (Adult, RT-PCR) PMID:18158153
- sacs: (Adult, RT-PCR) PMID:23280630
- sap30l: (Adult, RT-PCR) PMID:22821512
- sat1a.2: (Adult, RT-PCR) PMID:23326562
- sdad1: (Adult, RT-PCR) PMID:21047546
- sdha: (Adult, RT-PCR) PMID:17492136
- sel1l: (Adult, RT-PCR) PMID:29215726
- selenop: (Adult, RT-PCR) PMID:17884332
- sema4d: (Adult, RT-PCR) PMID:23466355
- shank2b: (Adult, RT-PCR) PMID:36768529
- shox: (Adult, RT-PCR) PMID:25483930
- si:ch211-213d14.3 (si:ch211-213d14.3): (Adult, RT-PCR) PMID:31043511
- si:ch211-246i5.4: (Adult, RT-PCR) PMID:25485542
- si:ch73-89b15.3: (Adult, RT-PCR) PMID:33662568
- si:dkey-30c15.17: (Adult, RT-PCR) PMID:33662568
- siae: (Adult, RT-PCR) PMID:28922741
- sinhcaf: (Adult, RT-PCR) PMID:35532311
- slbp: (Adult, RT-PCR) PMID:30185624; (Adult, RT-PCR) PMID:32267837
- slbp2: (Adult, RT-PCR) PMID:32267837; (Adult, RT-PCR) PMID:30185624
- slc12a10.1: (Adult, RT-PCR) PMID:19279294
- slc12a10.2: (Adult, RT-PCR) PMID:23636770
- slc12a3: (Adult, RT-PCR) PMID:19279294; (Adult, RT-PCR) PMID:23636770
- slc15a1a: (Adult, RT-PCR) PMID:31890051
- slc19a1: (Juvenile:Days 30-44, RT-PCR) PMID:38324257
- slc25a10b: (Adult, RT-PCR) PMID:28265462
- slc25a5: (Adult, RT-PCR) PMID:21281742
- slc2a10: (Adult, RT-PCR) PMID:21553381
- slc2a12 (solute carrier family 2 member 12): (Adult, RT-PCR) PMID:25326603
- slc2a2: (Adult, RT-PCR) PMID:19776250
- slc37a4a: (Adult, RT-PCR) PMID:28265462
- slc39a1: (Adult, RT-PCR) PMID:15683366
- slc39a9: (Adult, western) PMID:32973303
- slc46a1: (Juvenile:Days 30-44, RT-PCR) PMID:38324257
- slc48a1a: (Adult, RT-PCR) PMID:30248094
- slc48a1b (solute carrier family 48 member 1b): (Adult, RT-PCR) PMID:30248094
- slc4a11: (Adult, RT-PCR) PMID:21123736
- slc4a1a: (Adult, RT-PCR) PMID:21123736
- slc4a4b (solute carrier family 4 member 4b): (Adult, RT-PCR) PMID:21123736
- slc5a5: (Adult, RT-PCR) PMID:33002449
- slc6a8: (Adult, RNA in situ) PMID:20409172
- slc7a6os: (Adult, RT-PCR) PMID:25803583
- slc8a1b: (Adult, RT-PCR) PMID:17915033
- slc8a2a: (Adult, RT-PCR) PMID:17915033
- slc8a2b: (Adult, RT-PCR) PMID:17915033
- slc8a3: (Adult, RT-PCR) PMID:17915033
- slc8a4a: (Adult, RT-PCR) PMID:17915033
- slc8a4b: (Adult, RT-PCR) PMID:17915033
- slc9a8: (Adult, RT-PCR) PMID:17913841
- slco1d1: (Adult, RT-PCR) PMID:19931635
- slco1f1: (Adult, RT-PCR) PMID:19931635
- slco2a1: (Adult, RT-PCR) PMID:19931635
- slco2b1: (Adult, RT-PCR) PMID:19931635
- slco3a1a: (Adult, RT-PCR) PMID:19931635
- slco3a1b: (Adult, RT-PCR) PMID:19931635
- slco5a1a: (Adult, RT-PCR) PMID:19931635
- smad1: (Adult, RT-PCR) PMID:28856758
- smad4a: (Adult, RT-PCR) PMID:27477184
- smc1b: (Adult, RT-PCR) PMID:39765722; (Adult, RT-PCR) PMID:34434933
- smim20 (small integral membrane protein 20): (Adult, RT-PCR) PMID:32208925
- smyd3: (Adult, RT-PCR) PMID:21887258
- smyd5 (SMYD family member 5): (Adult, RT-PCR) PMID:27377701
- sncb (synuclein, beta): (Adult, RT-PCR) PMID:19235732
- soat1: (Adult, RT-PCR) PMID:27936201
- sod3a: (Adult, RT-PCR) PMID:33476796
- sox11a: (Adult, RT-PCR) PMID:33061816
- sox11b: (Adult, RT-PCR) PMID:17374843; (Adult, RT-PCR) PMID:33061816
- sox21a: (Adult, RT-PCR) PMID:28265462; (Adult, RT-PCR) PMID:21492149
- sox3: (Adult, immunohistochemistry) PMID:30588557
- sox5: (Adult, RT-PCR) PMID:15981199
- sox9a: (Adult, RNA in situ) PMID:28856758; (Adult, RT-PCR) PMID:18930041; 3 more
- sox9b: (Juvenile:Days 30-44, RT-PCR) PMID:28203731; (Adult, RT-PCR) PMID:15818483; 2 more
- sp2: (Adult, RT-PCR) PMID:19959469
- spata18: (Adult, RT-PCR) PMID:28265462
- spata2: (Adult, RT-PCR) PMID:17486545
- spata4: (Adult, RT-PCR) PMID:16038605
- spsb1: (Adult, RT-PCR) PMID:19184407
- spsb4a: (Adult, RT-PCR) PMID:19184407
- spx: (Adult, RT-PCR) PMID:23623870; (Adult, immunohistochemistry) PMID:29116147
- sst1.1: (Adult, RT-PCR) PMID:20472043
- sst1.2: (Adult, RT-PCR) PMID:20472043
- sst2: (Adult, RT-PCR) PMID:20472043
- sst5: (Adult, RT-PCR) PMID:20472043
- sst6.1: (Adult, RT-PCR) PMID:20472043
- sst6.2 (somatostatin 6.2): (Adult, RT-PCR) PMID:20472043
- st3gal1: (Adult, RT-PCR) PMID:30405127; (Adult, RT-PCR) PMID:25534026
- st3gal2: (Adult, RT-PCR) PMID:30405127; (Adult, RT-PCR) PMID:25534026
- st3gal3a: (Adult, RT-PCR) PMID:30405127
- st3gal3b: (Adult, RT-PCR) PMID:25534026
- st3gal4: (Adult, RT-PCR) PMID:30405127
- st3gal5: (Adult, RT-PCR) PMID:30405127; (Adult, RT-PCR); 1 more
- st3gal8: (Adult, RT-PCR) PMID:30405127; (Adult, RT-PCR) PMID:25534026
- st6gal1: (Adult, RT-PCR) PMID:20855889; (Adult, RT-PCR) PMID:30405127
- st6gal2a: (Adult, RT-PCR) PMID:30405127; (Adult, RT-PCR) PMID:20855889
- st6gal2b: (Adult, RT-PCR) PMID:20855889; (Adult, RT-PCR) PMID:30405127
- st6galnac1.1: (Adult, RT-PCR) PMID:30405127
- st6galnac1.2: (Adult, RT-PCR) PMID:30405127
- st6galnac4: (Adult, RT-PCR) PMID:30405127
- st6galnac5b: (Adult, RT-PCR) PMID:30405127
- st8sia2: (Adult, RT-PCR) PMID:30405127; (Adult, RT-PCR) PMID:17462622; 1 more
- st8sia3: (Adult, RT-PCR) PMID:18811928
- st8sia4: (Adult, RT-PCR) PMID:18811928; (Adult, RT-PCR) PMID:30405127
- st8sia6: (Adult, RT-PCR) PMID:18811928; (Adult, RT-PCR) PMID:30709055; 1 more
- st8sia7.1: (Adult, RT-PCR) PMID:18642128; (Adult, RT-PCR) PMID:30405127; 1 more
- st8sia7.2: (Adult, RT-PCR) PMID:18642128
- stag3: (Adult, RT-PCR) PMID:39765722
- star: (Adult, RT-PCR) PMID:39475794; (Adult, RT-PCR) PMID:27580802; 4 more
- stau1: (Adult, northern) PMID:15567725; (Adult, RNA in situ) PMID:15567725
- stra6: (Adult, RT-PCR) PMID:25687389; (Adult, RT-PCR) PMID:22205629
- suz12a: (Adult, RT-PCR) PMID:29985950
- suz12b: (Adult, RT-PCR) PMID:29985950
- syce2: (Adult, RNA in situ) PMID:15737632; (Adult, RT-PCR) PMID:15737632
- sycp1: (Adult, RT-PCR) PMID:39765722; (Adult, western) PMID:39765722
- sycp2 (synaptonemal complex protein 2): (Adult, RT-PCR) PMID:39765722
- sycp3: (Adult, RNA in situ) PMID:23228893; (Adult, RNA in situ) PMID:28856758; 6 more
- tac1: (Adult, RT-PCR) PMID:22430310
- tac3a (tachykinin precursor 3a): (Adult, RT-PCR) PMID:22430310; (Adult, RT-PCR) PMID:22580006; 2 more
- tac3b: (Adult, RT-PCR) PMID:27580802; (Adult, RT-PCR) PMID:22689988; 1 more
- tacr3a: (Adult, RT-PCR) PMID:27580802; (Adult, RT-PCR) PMID:22689988; 1 more
- tacr3l (tachykinin receptor 3-like): (Adult, RT-PCR) PMID:22580006; (Adult, RT-PCR) PMID:27580802; 1 more
- tafazzin (tafazzin, phospholipid-lysophospholipid transacylase): (Adult, RT-PCR) PMID:29494608
- tbp: (Adult, RT-PCR) PMID:17492136
- tbxa2r: (Adult, RT-PCR) PMID:23892039
- tcf7l2: (Adult, RT-PCR) PMID:31829936
- tdgf1: (Adult, RT-PCR) PMID:35222539
- tdrd12 (tudor domain containing 12): (Adult, RT-PCR) PMID:28590408; (Adult, RNA in situ) PMID:28590408
- tent2: (Adult, RT-PCR) PMID:20859253; (Adult, RNA in situ) PMID:20859253
- tent4a: (Adult, RT-PCR) PMID:20859253
- tent4b: (Adult, RT-PCR) PMID:20859253
- terf1: (Adult, RT-PCR) PMID:28437249
- terf2: (Adult, RT-PCR) PMID:28437249
- terf2ip: (Adult, RT-PCR) PMID:28437249
- tert (telomerase reverse transcriptase): (Juvenile:Days 45-89, RT-PCR) PMID:21347393; (Adult, RT-PCR) PMID:21347393; 1 more
- tesmin: (Adult, RT-PCR) PMID:35293264
- tfa: (Adult, RT-PCR) PMID:17884332
- tfpi2 (tissue factor pathway inhibitor 2): (Adult, RT-PCR) PMID:23796905
- tgds: (Adult, RT-PCR) PMID:41159851
- thraa (thyroid hormone receptor alpha a): (Adult, western) PMID:26802880; (Adult, RT-PCR) PMID:17583703; 1 more
- thrab: (Adult, RT-PCR) PMID:17583703; (Adult, western) PMID:26802880
- thrb: (Adult, RT-PCR) PMID:30817317
- tinf2: (Adult, RT-PCR) PMID:28437249
- tlr18: (Adult, RT-PCR) PMID:14687933
- tlr3: (Adult, RT-PCR) PMID:14687933
- tlr8a: (Adult, RT-PCR) PMID:14687933
- tm9sf1: (Adult, RT-PCR) PMID:20820770
- tm9sf2: (Adult, RT-PCR) PMID:20820770
- tm9sf3: (Adult, RT-PCR) PMID:20820770
- tm9sf4: (Adult, RT-PCR) PMID:20820770
- tm9sf5: (Adult, RT-PCR) PMID:20820770
- tmem218: (Adult, RT-PCR) PMID:35137054
- tmem39b: (Adult, RT-PCR) PMID:36232766
- tnfa: (Juvenile:Days 45-89, RT-PCR) PMID:33309050
- tnfsf10 (TNF superfamily member 10): (Adult, RT-PCR) PMID:38242380
- tnfsf18: (Adult, RT-PCR) PMID:19598108
- tp53: (Adult, RT-PCR) PMID:28856758; (Adult, RT-PCR) PMID:12859970
- tp53bp2a: (Adult, RT-PCR) PMID:24362258
- tp53bp2b: (Adult, RT-PCR) PMID:24362258
- tp63: (Adult, RT-PCR) PMID:12859970
- tp73: (Adult, RT-PCR) PMID:12859970
- tph1a: (Adult, RT-PCR) PMID:27179881
- tpp1: (Adult, RT-PCR) PMID:28437249
- tpte: (Adult, RT-PCR) PMID:17374843
- trim13: (Adult, RT-PCR) PMID:21789205
- trim25: (Adult, RT-PCR) PMID:21789205
- trim33: (Adult, RT-PCR) PMID:21789205
- trim55a: (Adult, RT-PCR) PMID:25448676
- trim59: (Adult, RT-PCR) PMID:21789205
- trim63b (tripartite motif containing 63b): (Adult, RT-PCR) PMID:25448676
- trim69: (Adult, RT-PCR) PMID:27031046
- trpa1b: (Adult, RT-PCR) PMID:39587668
- trpm6: (Adult, RT-PCR) PMID:23636770
- trpv1: (Adult, RT-PCR) PMID:23943873
- trpv6: (Adult, RT-PCR) PMID:23943873
- tspan36: (Adult, RT-PCR) PMID:24734316
- tspan3a: (Adult, RT-PCR) PMID:24734316
- tspan3b: (Adult, RT-PCR) PMID:24734316
- tspo: (Adult, RT-PCR) PMID:19723704
- tuba1b: (Adult, RT-PCR) PMID:17492136
- tuba7l: (Adult, RT-PCR) PMID:17374843
- tulp3: (Adult, RT-PCR) PMID:35397207
- tut1: (Adult, RT-PCR) PMID:20859253
- tut4: (Adult, RNA in situ) PMID:20859253; (Adult, RT-PCR) PMID:20859253
- tut7: (Adult, RNA in situ) PMID:20859253; (Adult, RT-PCR) PMID:20859253
- tyrobp: (Adult, RT-PCR) PMID:17719728
- ugt1a1: (Adult, RT-PCR) PMID:24728488
- ugt1b1: (Adult, RT-PCR) PMID:24728488
- ugt2a1: (Adult, RT-PCR) PMID:24728488
- ugt2a2: (Adult, RT-PCR) PMID:24728488
- ugt2a3: (Adult, RT-PCR) PMID:24728488
- ugt2a5: (Adult, RT-PCR) PMID:24728488
- ugt2b6: (Adult, RT-PCR) PMID:24728488
- ugt5a5: (Adult, RT-PCR) PMID:24728488
- ugt5b1: (Adult, RT-PCR) PMID:24728488
- ugt5b2: (Adult, RT-PCR) PMID:24728488
- ugt5c2: (Adult, RT-PCR) PMID:24728488
- ugt5c3: (Adult, RT-PCR) PMID:24728488
- ugt5f1: (Adult, RT-PCR) PMID:24728488
- ugt5g1: (Adult, RT-PCR) PMID:24728488
- usb1: (Adult, RT-PCR) PMID:26522474
- valopb: (Adult, RT-PCR) PMID:18036148
- vdra: (Adult, RT-PCR) PMID:28514663; (Adult, RT-PCR) PMID:23029160
- vdrb: (Adult, RT-PCR) PMID:23029160; (Adult, RT-PCR) PMID:28514663
- vhl: (Adult, RT-PCR) PMID:27777301
- vip: (Adult, RT-PCR) PMID:18757498
- vipr1b: (Adult, RT-PCR) PMID:15713535; (Adult, RT-PCR) PMID:18757498
- vipr2: (Adult, RT-PCR) PMID:18757498
- vkorc1: (Adult, RT-PCR) PMID:25792234
- vtg1: (Adult, northern) PMID:15979250; (Adult, RT-PCR) PMID:17884332; 2 more
- vtg2: (Adult, RT-PCR) PMID:22205629; (Adult, RNA in situ) PMID:15979250; 1 more
- vtg3: (Adult, RNA in situ) PMID:15979250; (Adult, western) PMID:31380595
- vtg5: (Adult, RT-PCR) PMID:22205629
- vtg6: (Adult, RT-PCR) PMID:22205629
- vtg7 (vitellogenin 7): (Adult, RT-PCR) PMID:22205629
- vtg8: (Adult, RT-PCR) PMID:22205629
- wnt4: (Larval:Days 21-29, RNA in situ) PMID:30446521; (Juvenile:Days 30-44, RT-PCR) PMID:24920039; 1 more
- wnt8a: (Adult, RT-PCR) PMID:32702011
- wt1a: (Adult, RT-PCR) PMID:16292775
- wt1b: (Adult, RT-PCR) PMID:16292775
- ypel3 (yippee-like 3): (Adult, RT-PCR) PMID:38242380
- ywhaqb: (Adult, RT-PCR) PMID:17492136
- zgc:100846: (Adult, RT-PCR) PMID:23720273
- zgc:113054: (Adult, RT-PCR) PMID:22205629
- zgc:113210: (Adult, RT-PCR) PMID:19693699
- zgc:136308: (Adult, RT-PCR) PMID:28265462
- zgc:175135 (zgc:175135): (Adult, RT-PCR) PMID:28265462
- zgc:55558: (Adult, RT-PCR) PMID:18682746
- znf365: (Adult, western) PMID:29042450; (Adult, RT-PCR) PMID:29042450
- znf687a: (Adult, RT-PCR) PMID:26849110
- znf687b: (Adult, RT-PCR) PMID:26849110
- znf711: (Adult, western) PMID:19117036; (Adult, RT-PCR) PMID:19117036
- zp2.1: (Adult, RT-PCR) PMID:19299318; (Adult, RT-PCR) PMID:16481590; 1 more
- zp2.2: (Adult, RT-PCR) PMID:19299318; (Adult, RNA in situ) PMID:18335061
- zp2.3: (Adult, RT-PCR) PMID:19299318
- zp2.5: (Adult, RT-PCR) PMID:19299318
- zp2.6: (Adult, RT-PCR) PMID:19299318
- zp3: (Adult, RT-PCR) PMID:25257909; (Adult, RT-PCR) PMID:16481590
- zranb2: (Adult, RT-PCR) PMID:26740623

Further genes annotated to more specific terms (167):
paqr6, pglyrp5, srfa, lats2, igf2bp3, ccl25a, hoxa13b, ntrk1, tdrd1, bnc1, igfbp2a, dynlrb1, buc, adamts14, dcc, slc2a3a, tle2a, acvr2aa, rbpms2a, tubg1, fanca, runx2b, plat, pcgf1, grifin,
rb1, star2, lgals1l1, ptprb, timp2b, hdac8, h2az2a, katnb1, marchf4b, ctps1a, abcb5, lgals2b, bmpr1ba, dtymk, adamts12, dnal1, tle3a, pde4ba, hoxc11a, sult2st2, ptena, adamts10, sybu, adamts18, foxh1,
tsga10, lats1, nppc, arl3b, map7d3, shmt2, ngfb, kif26ab, ptger4c, paqr5a, irx1b, b4galt1, adamts15a, trim3a, irx1a, rbm46, ddx5, hoxc10a, klf6a, rad21a, pum3, pde4a, btr22, paqr7a, chsy1,
cxcl12a, cers2b, vrtn, fstb, myo15aa, asz1, adamts17, wwtr1, pglyrp2, cth1, eml1, adamts8a, bmpr1ab, k31, sdcbp2, zar1, grip2a, pla2g4ab, lgals9l1, tle3b, neo1a, npm2a, adamts6, adamts9, tapt1b,
eif4e1b, gadd45ga, socs9, fancg, macf1a, slc2a3b, inhbab, sox8b, cnr1, zfyve26, hwa, h2ax, mmp2, otpb, rasgef1bb, adamts16, pde3b, slc2a1a, slit2, socs1a, pnpo, bmpr1aa, alkbh4, hoxc11b, stau2,
adamts2a, cpeb1b, magoh, shmt1, naa80, grik2, calub, stub1, adamts7, ctnnb2, smchd1, tefa, pglyrp6, sult2st3, polq, poc5, adamts3, hoxd10a, slc2a1b, gba1, hoxa3a, per3, unga, rasgef1ba, hoxb7a,
wnt5a, elavl1a, mmp9, hoxb2a, notch3, npr2, gfer, adamts5, tuba8l2, phc2a, mapre1b, hoxc8a, adam8b, adamts1, pde3a, pgr, gba2

Identifier: ZFA:0000403
Synonyms: ovaries
Parent terms: is a gonad; part of female organism; part of endocrine system
Child terms with annotated genes: ovarian follicle (377)
